# post-embryonic hemopoiesis

Organism: Sus scrofa
Source: Gene Ontology annotations
Aspect: biological process
Evidence codes: IEA electronic annotation

The stages of blood cell formation that take place after completion of embryonic development.

Genes annotated directly (1):
- JAK2 (Janus kinase 2): involved in, IEA

Identifier: GO:0035166
Synonyms: post-embryonic haemopoiesis
Parent terms: is a hemopoiesis; part of post-embryonic development
